# Highly expressed in Blastocyst derived

Organism: Homo sapiens
Source: miEAA, Cellular miRNAome Highly expressed mature

microRNAs (13):
- hsa-miR-10a-5p
- hsa-miR-148a-3p
- hsa-miR-191-5p
- hsa-miR-21-5p
- hsa-miR-22-3p
- hsa-miR-26a-5p
- hsa-miR-302a-3p
- hsa-miR-302a-5p
- hsa-miR-302b-3p
- hsa-miR-302d-3p
- hsa-miR-92a-3p
- hsa-miR-92b-3p
- hsa-miR-99b-5p
